Set: TRMT2A
Species: Homo sapiens
Database: Harmonizome dataset Pathway Commons Protein-Protein Interactions
Description: tRNA methyltransferase 2 homolog A (S. cerevisiae). The protein encoded by this gene is of unknown function. However, it is orthologous to the mouse Trmt2a gene and contains an RNA methyltransferase domain. Expression of this gene varies during the cell cycle, with aberrant expression being a possible biomarker in certain breast cancers. Several transcript variants encoding two different isoforms have been found for this gene. [provided by RefSeq, Apr 2012] (NCBI Entrez Gene Database, 27037)
Link: http://www.ncbi.nlm.nih.gov/gene/27037
Set type: interacting protein
Association: protein-protein associations from low-throughput or high-throughput protein-protein interaction data
Measurement: association by data aggregation

Genes (569):
ABCF1, ABT1, ACLY, ACOT9, AIMP1, AIMP2, AIP, AKAP8, ALB, ALYREF, ANXA7, AP2A1, AP2B1, AP2M1, APEX1, API5, APP, ARAF, ARHGEF2, ARRB1, ASCC2, ASCC3, ASF1A, ASF1B, ASPH,
ATP1B1, BCLAF1, BUD23, BUD31, BYSL, C19orf53, CAMK2G, CAPRIN1, CAPZB, CCAR1, CCDC124, CCDC47, CCDC59, CCT2, CCT3, CCT4, CCT5, CCT6A, CCT7, CDC37, CDC5L, CDK4, CDKN1A, CELF1, CELF2,
CENPV, CFAP410, CHCHD1, CIRBP, CKAP5, CLPB, CMAS, CNBP, CNP, CPSF1, CPSF2, CPSF3, CPSF6, CPSF7, CSDE1, CSNK1A1, CSNK2B, CSTF2, CTSB, CWF19L1, DARS1, DAZAP1, DBR1, DCP2, DCXR,
DDX1, DDX17, DDX18, DDX21, DDX39B, DDX3X, DDX42, DDX46, DDX47, DDX5, DDX54, DDX55, DDX6, DHRS2, DHX15, DHX16, DHX34, DHX38, DHX8, DHX9, DIS3, DKC1, DMWD, DNAJC9, DPY30,
DRG1, DUS3L, EEF1E1, EFTUD2, EHHADH, EIF2AK2, EIF2S1, EIF2S2, EIF2S3, EIF3A, EIF3B, EIF3C, EIF3D, EIF3E, EIF3F, EIF3G, EIF3H, EIF3I, EIF3K, EIF3L, EIF3M, EIF4A1, EIF4B, EIF4E, EIF4G1,
EIF4H, EIF5B, ELAVL1, EMG1, EML4, EPB41, EPRS1, ERH, ERI1, ESF1, ESRP2, EWSR1, EXOSC4, F7, FARP1, FASTKD2, FBL, FEN1, FIP1L1, FLNA, FMR1, FN1, FTSJ1, FUBP1, FUBP3,
FUS, FXR1, G3BP1, G3BP2, GADD45G, GALK1, GAPDH, GEMIN5, GPKOW, GRB7, GRSF1, GRWD1, GTF2B, GTF2I, GTPBP1, GTPBP10, GTPBP4, GUF1, H1-0, H1-10, H1-2, H3-3A, H4C6, HACE1, HADHA,
HADHB, HBB, HCFC1, HDLBP, HECW2, HEXIM1, HEXIM2, HKDC1, HMGB1, HMGB2, HMGB3, HNF4A, HNRNPA0, HNRNPA1, HNRNPA2B1, HNRNPA3, HNRNPAB, HNRNPC, HNRNPD, HNRNPDL, HNRNPF, HNRNPH1, HNRNPH2, HNRNPH3, HNRNPK,
HNRNPL, HNRNPLL, HNRNPM, HNRNPR, HNRNPU, HNRNPUL2, HS2ST1, HSD17B4, HSDL2, HSPA1B, HSPA8, HSPA9, HSPB1, IARS1, IDH3A, IGF2BP1, IGF2BP2, IGF2BP3, IK, ILF2, ILF3, IMP3, IMPDH2, IQSEC1, IRAK1,
IRF1, IRF7, KARS1, KCNAB2, KEAP1, KHDRBS1, KHSRP, KIF2A, KPNA2, LARP1, LARP4B, LARS1, LDHA, LDHB, LIG3, LIN28B, LRPPRC, LRRC47, LRRC59, LSM14A, LSM14B, LSM2, LSM3, LSM6, LSM7,
LTN1, LUC7L, LUC7L2, LUC7L3, MAP1S, MAP4, MARCKS, MARK2, MARS1, MATR3, MCM3, MCM5, ME2, METTL16, MICU1, MMS19, MOGS, MORF4L2, MPG, MPHOSPH10, MPO, MRM1, MRPL11, MRPL22, MRPS12,
MRPS2, MRPS23, MRPS9, MSH2, MTDH, MTHFD1, MTHFD1L, MTREX, MYBBP1A, NAA38, NARS1, NDUFA5, NDUFS2, NELFA, NELFB, NELFCD, NME1, NME2, NMT1, NOB1, NOC4L, NOLC1, NONO, NOP16, NOP9,
NPEPPS, NRF1, NSRP1, NSUN2, NSUN4, NUCLEOLIN, NUDT21, NUP155, NXF1, OAT, P4HA1, P4HA2, P4HB, PABPC1, PABPC4, PABPN1, PALD1, PARP1, PASK, PCBP1, PCBP2, PECR, PEG10, PEG3, PES1,
PFKP, PGD, PHLPP1, PIK3R3, PIN1, PIP4K2A, PLK1, PLOD1, PLRG1, PNO1, POLD1, POLD2, POLD3, POLDIP3, POLR1C, POLR2B, POLR2C, POLR2E, POLR3A, POLR3C, POLR3D, POLRMT, POP1, POP5, PPP1CA,
PPP1R10, PRKDC, PRMT1, PRP4K, PRPF19, PRPF31, PRPF6, PRPF8, PRRC2A, PSPC1, PTBP1, PTBP3, PUF60, PUS1, PUS7, PUS7L, QARS, RAMAC, RARS1, RASA1, RASAL3, RBM10, RBM12, RBM14, RBM15,
RBM22, RBM26, RBM27, RBM3, RBM39, RBM42, RBMX, RCC1, RECQL, RFC1, RFC2, RFC3, RFC5, RNMT, RPL10, RPL15, RPL17, RPL18, RPL19, RPL22, RPL23, RPL23A, RPL24, RPL26, RPL26L1,
RPL27A, RPL3, RPL31, RPL32, RPL35, RPL36A, RPL37, RPL38, RPL5, RPL7A, RPL8, RPLP2, RPN1, RPP30, RPS10, RPS11, RPS12, RPS13, RPS14, RPS15, RPS15A, RPS17, RPS18, RPS2, RPS23,
RPS24, RPS25, RPS26, RPS28, RPS29, RPS3, RPS3A, RPS4X, RPS4Y1, RPS6, RPS7, RPS8, RPS9, RPSA, RPUSD2, RRP12, RSL1D1, RTCA, RTCB, RTRAF, S100A8, SARS2, SART1, SCAF4, SCRIB,
SDF2, SEC63, SERBP1, SF3A1, SF3A3, SF3B1, SF3B2, SF3B3, SF3B5, SFPQ, SGPL1, SHMT2, SLIRP, SMARCC1, SMN2, SMU1, SND1, SNRNP200, SNRNP70, SNRPA, SNRPA1, SNRPB2, SNRPC, SNRPD1, SNRPD2,
SNRPD3, SNRPE, SPATS2L, SREK1, SRM, SRP14, SRP9, SRPRA, SRRT, SRSF1, SRSF11, SRSF2, SRSF3, SRSF4, SRSF5, SRSF6, SRSF7, SRSF9, SSB, SSBP1, STAU1, STRAP, STRBP, SUB1, SUCLG2,
SUMO2, SUPT4H1, SUPT5H, SUPV3L1, SYNCRIP, TAF15, TARDBP, TCP1, TFAM, TFB2M, TFPI, THRAP3, TIA1, TIAL1, TJP1, TJP2, TK1, TLK2, TMEM214, TNFSF11, TOP1, TOX4, TRAF3, TRIM25, TRIM28,
TRIM56, TRMT112, TRMT6, TRMT61A, TRMT61B, TSLIG2, TSLIG3A, TSLIG3B, TSLIG3C, TSN, TSNAX, TSR1, TUBA1C, TUBB, TXN, U2AF1, U2AF2, U2SURP, UBA52, UBAP2L, UBC, UHRF1, USP10, USP12, USP39,
USP46, USP7, VARS1, VARS2, WDR48, WDR6, XRCC5, XRCC6, XRN2, YBX1, YTHDF2, YTHDF3, YWHAH, ZC3H15, ZC3H4, ZC3HAV1, ZFP91, ZNF787, ZRANB2
